# PMC9814437-12953 2022 201 MOESM5 ESM.xlsx-Down Pathway2Protein-Gene Name

Organism: Homo sapiens
Source: Enrichr library Rummagene signatures
Set type: gene sets mined from supplementary tables of open-access papers
Resource: https://rummagene.com/

Labelled down (25):
- AK2 (adenylate kinase 2)
- PSMD1 (proteasome 26S subunit, non-ATPase 1)
- NHERF1 (NHERF family PDZ scaffold protein 1)
- UAP1 (UDP-N-acetylglucosamine pyrophosphorylase 1)
- ANPEP (alanyl aminopeptidase, membrane)
- RPL17 (ribosomal protein L17)
- LPCAT3 (lysophosphatidylcholine acyltransferase 3)
- DDX6 (DEAD-box helicase 6)
- PPP1CA (protein phosphatase 1 catalytic subunit alpha)
- ACTB (actin beta)
- ADH5 (alcohol dehydrogenase 5 (class III), chi polypeptide)
- HMGCS1 (3-hydroxy-3-methylglutaryl-CoA synthase 1)
- PIK3R4 (phosphoinositide-3-kinase regulatory subunit 4)
- TFG (trafficking from ER to golgi regulator)
- RPP30 (ribonuclease P/MRP subunit p30)
- SLC33A1 (solute carrier family 33 member 1)
- CD81 (CD81 molecule)
- SEPTIN11 (septin 11)
- GSS (glutathione synthetase)
- ATP5PO (ATP synthase peripheral stalk subunit OSCP)
- PSMA4 (proteasome 20S subunit alpha 4)
- RPS16 (ribosomal protein S16)
- TELO2 (telomere maintenance 2)
- PSMD7 (proteasome 26S subunit, non-ATPase 7)
- PRPF40A (pre-mRNA processing factor 40A)

Study: PMC9814437
